Phenotype: Decreased circulating IgM concentration
Species: Homo sapiens
Database: Human Phenotype Ontology gene annotations
Description: An abnormally decreased level of immunoglobulin M (IgM) in blood.
Identifier: HP:0002850
Synonyms: Decreased IgM; Decreased IgM level; IgM deficiency; Reduced IgM levels
Parent terms: is a Decreased circulating immunoglobulin concentration; is a Abnormal circulating IgM concentration

Genes with this phenotype in their diseases (85):
- IKBKG (inhibitor of nuclear factor kappa B kinase regulatory subunit gamma): immunodeficiency 33 (OMIM:300636, 1/2); Hypohidrotic ectodermal dysplasia with immunodeficiency (ORPHA:98813, occasional); autoinflammatory disease, X-linked (OMIM:301081, 2/4)
- PIK3CD (phosphatidylinositol-4,5-bisphosphate 3-kinase catalytic subunit delta): immunodeficiency 14b, autosomal recessive (OMIM:619281, 1/2); Combined immunodeficiency with facio-oculo-skeletal anomalies (ORPHA:221139, frequent)
- CD19 (CD19 molecule): immunodeficiency, common variable, 3 (OMIM:613493, 3/4)
- PIK3CG (phosphatidylinositol-4,5-bisphosphate 3-kinase catalytic subunit gamma): immunodeficiency 97 with autoinflammation (OMIM:619802, 2/2)
- CARD11 (caspase recruitment domain family member 11): BENTA disease (OMIM:616452); immunodeficiency 11b with atopic dermatitis (OMIM:617638, 3/8)
- RAG2 (recombination activating 2): T-B-NK+  severe combined immunodeficiency due to complete RAG1/2 deficiency (ORPHA:331206, very frequent)
- RNU6ATAC (RNA, U6atac small nuclear): Mendez-Johnson immunoneurologic syndrome (OMIM:621585, 1/1)
- JAK3 (Janus kinase 3): T-B+NK- severe combined immunodeficiency due to JAK3 deficiency (ORPHA:35078, occasional)
- CASP8 (caspase 8): autoimmune lymphoproliferative syndrome type 2B (OMIM:607271, 1/2)
- NFKB2 (nuclear factor kappa B subunit 2): immunodeficiency, common variable, 10 (OMIM:615577, 4/4)
- TNFRSF11A (TNF receptor superfamily member 11a): autosomal recessive osteopetrosis 7 (OMIM:612301, 2/4)
- TYMS (thymidylate synthetase): digenic dyskeratosis congenita (OMIM:620040, 2/9)
- LAMTOR2 (late endosomal/lysosomal adaptor, MAPK and MTOR activator 2): primary immunodeficiency syndrome due to p14 deficiency (OMIM:610798)
- PLCG2 (phospholipase C gamma 2): autoinflammation-PLCG2-associated antibody deficiency-immune dysregulation (OMIM:614878, 2/2)
- IGKC (immunoglobulin kappa constant): Recurrent infections associated with rare immunoglobulin isotypes deficiency (ORPHA:183675, occasional)
- ADA (adenosine deaminase): severe combined immunodeficiency, autosomal recessive, T cell-negative, B cell-negative, NK cell-negative, due to adenosine deaminase deficiency (OMIM:102700)
- ALG12 (ALG12 alpha-1,6-mannosyltransferase): ALG12-congenital disorder of glycosylation (OMIM:607143, 1/1)
- SEC61A1 (SEC61 translocon subunit alpha 1): immunodeficiency, common variable, 15 (OMIM:620670, 7/11)
- CBLB (Cbl proto-oncogene B): autoimmune disease, multisystem, infantile-onset, 3 (OMIM:620430, 2/3)
- MOGS (mannosyl-oligosaccharide glucosidase): MOGS-CDG (ORPHA:79330, frequent)
- LRBA (LPS responsive beige-like anchor protein): combined immunodeficiency due to LRBA deficiency (OMIM:614700, 4/5)
- PIGT (phosphatidylinositol glycan anchor biosynthesis class T): Intellectual disability-seizures-hypophosphatasia-ophthalmic-skeletal anomalies syndrome (ORPHA:369837, occasional)
- SYK (spleen associated tyrosine kinase): immunodeficiency 82 with systemic inflammation (OMIM:619381, 4/6)
- BLNK (B cell linker): agammaglobulinemia 4, autosomal recessive (OMIM:613502, 1/1)
- RFX5 (regulatory factor X5): MHC class II deficiency 5 (OMIM:620818); MHC class II deficiency 3 (OMIM:620816, 4/5)
- IRF2BP2 (interferon regulatory factor 2 binding protein 2): immunodeficiency, common variable, 14 (OMIM:617765, 3/3)
- LIG1 (DNA ligase 1): immunodeficiency 96 (OMIM:619774, 5/5)
- ZBTB24 (zinc finger and BTB domain containing 24): immunodeficiency-centromeric instability-facial anomalies syndrome 2 (OMIM:614069, 6/7)
- RAG1 (recombination activating 1): T-B-NK+  severe combined immunodeficiency due to complete RAG1/2 deficiency (ORPHA:331206, very frequent)
- ITPR3 (inositol 1,4,5-trisphosphate receptor type 3): immunodeficiency 133 (OMIM:621254, 4/4)
- KNSTRN (kinetochore localized astrin (SPAG5) binding protein): Combined immunodeficiency with facio-oculo-skeletal anomalies (ORPHA:221139, frequent)
- DOCK11 (dedicator of cytokinesis 11): autoinflammatory disease, multisystem, with immune dysregulation, X-linked (OMIM:301109, 1/4)
- IKZF2 (IKAROS family zinc finger 2): immunodysregulation with variable immunodeficiency and autoimmunity (OMIM:621233, 2/3)
- RFXAP (regulatory factor X associated protein): MHC class II deficiency 4 (OMIM:620817, 2/4)
- WAS (WASP actin nucleation promoting factor): Wiskott-Aldrich syndrome (OMIM:301000, 2/11)
- STIM1 (stromal interaction molecule 1): combined immunodeficiency due to STIM1 deficiency (OMIM:612783, 2/3)
- SASH3 (SAM and SH3 domain containing 3): immunodeficiency 102 (OMIM:301082, 4/5)
- POLE (DNA polymerase epsilon, catalytic subunit): facial dysmorphism-immunodeficiency-livedo-short stature syndrome (OMIM:615139, 14/14)
- SPI1 (Spi-1 proto-oncogene): agammaglobulinemia 10, autosomal dominant (OMIM:619707, 6/6)
- IL6ST (interleukin 6 cytokine family signal transducer): hyper-IgE recurrent infection syndrome 4A, autosomal dominant (OMIM:619752, 2/12)
- FASLG (Fas ligand): Autoimmune lymphoproliferative syndrome (ORPHA:3261, occasional)
- ARHGEF1 (Rho guanine nucleotide exchange factor 1): immunodeficiency 62 (OMIM:618459, 1/2)
- TNFRSF13C (TNF receptor superfamily member 13C): immunodeficiency, common variable, 4 (OMIM:613494, 2/2)
- ORAI1 (ORAI calcium release-activated calcium modulator 1): combined immunodeficiency due to ORAI1 deficiency (OMIM:612782, 1/5)
- TCN2 (transcobalamin 2): transcobalamin II deficiency (OMIM:275350); Transcobalamin II deficiency (ORPHA:859, frequent)
- TOP2B (DNA topoisomerase II beta): B-cell immunodeficiency, distal limb anomalies, and urogenital malformations (OMIM:609296, 7/8)
- EXTL3 (exostosin like glycosyltransferase 3): Skeletal dysplasia-T-cell immunodeficiency-developmental delay syndrome (ORPHA:508533, occasional); immunoskeletal dysplasia with neurodevelopmental abnormalities (OMIM:617425, 1/1)
- RAC2 (Rac family small GTPase 2): immunodeficiency 73c with defective neutrophil chemotaxis and hypogammaglobulinemia (OMIM:618987, 2/2)
- NBN (nibrin): Nijmegen breakage syndrome (OMIM:251260, 1/1)
- CNBP (CCHC-type zinc finger nucleic acid binding protein): myotonic dystrophy type 2 (OMIM:602668)
- NHEJ1 (non-homologous end joining factor 1): Cernunnos-XLF deficiency (OMIM:611291, 2/5)
- IGHG2 (immunoglobulin heavy constant gamma 2 (G2m marker)): Recurrent infections associated with rare immunoglobulin isotypes deficiency (ORPHA:183675, occasional)
- IRF4 (interferon regulatory factor 4): immunodeficiency 131 (OMIM:621097, 7/7)
- ICOS (inducible T cell costimulator): immunodeficiency, common variable, 1 (OMIM:607594, 2/5)
- FAS (Fas cell surface death receptor): Autoimmune lymphoproliferative syndrome (ORPHA:3261, occasional)
- CTLA4 (cytotoxic T-lymphocyte associated protein 4): Autoimmune lymphoproliferative syndrome due to CTLA4 haploinsuffiency (ORPHA:436159, frequent); autoimmune lymphoproliferative syndrome due to CTLA4 haploinsufficiency (OMIM:616100, 30/118)
- TCF3 (transcription factor 3): agammaglobulinemia 8b, autosomal recessive (OMIM:619824, 3/3)
- FNIP1 (folliculin interacting protein 1): immunodeficiency 93 and hypertrophic cardiomyopathy (OMIM:619705, 2/3)
- IGLL1 (immunoglobulin lambda like polypeptide 1): agammaglobulinemia 2, autosomal recessive (OMIM:613500, 1/1)
- CD79B (CD79b molecule): agammaglobulinemia 6, autosomal recessive (OMIM:612692, 2/2)
- ADA2 (adenosine deaminase 2): Sneddon syndrome (OMIM:182410, 1/1)
- CD3E (CD3 epsilon subunit of T-cell receptor complex): immunodeficiency 18 (OMIM:615615, 1/2)
- CASP10 (caspase 10): Autoimmune lymphoproliferative syndrome (ORPHA:3261, occasional)
- DOCK8 (dedicator of cytokinesis 8): combined immunodeficiency due to DOCK8 deficiency (OMIM:243700, 11/11)
- IVNS1ABP (influenza virus NS1A binding protein): immunodeficiency 70 (OMIM:618969, 1/3)
- POLD1 (DNA polymerase delta 1, catalytic subunit): immunodeficiency 120 (OMIM:620836, 3/4)
- LCK (LCK proto-oncogene, Src family tyrosine kinase): severe combined immunodeficiency due to LCK deficiency (OMIM:615758, 1/1)
- SH3KBP1 (SH3 domain containing kinase binding protein 1): immunodeficiency 61 (OMIM:300310, 2/2)
- AK2 (adenylate kinase 2): reticular dysgenesis (OMIM:267500, 7/9)
- LYN (LYN proto-oncogene, Src family tyrosine kinase): autoinflammatory disease, systemic, with vasculitis (OMIM:620376, 2/3)
- RNF168 (ring finger protein 168): RIDDLE syndrome (ORPHA:420741, occasional)
- BACH2 (BACH transcriptional regulator 2): immunodeficiency 60 (OMIM:618394, 2/3)
- PTPRC (protein tyrosine phosphatase receptor type C): immunodeficiency 105 (OMIM:619924, 1/1)
- IL6R (interleukin 6 receptor): hyper-IgE recurrent infection syndrome 5, autosomal recessive (OMIM:618944, 2/2)
- SIK3 (SIK family kinase 3): spondyloepimetaphyseal dysplasia, Krakow type (OMIM:618162, 2/2)
- ATP6AP1 (ATPase H+ transporting accessory protein 1): immunodeficiency 47 (OMIM:300972, 5/8)
- BLM (BLM RecQ like helicase): Bloom syndrome (OMIM:210900); Bloom syndrome (ORPHA:125, frequent)
- NAE1 (NEDD8 activating enzyme E1 subunit 1): neurodevelopmental disorder with dysmorphic facies and ischiopubic hypoplasia (OMIM:620210, 1/4)
- PRIM1 (DNA primase subunit 1): primordial dwarfism-immunodeficiency-lipodystrophy syndrome (OMIM:620005, 1/5)
- BTK (Bruton tyrosine kinase): Bruton-type agammaglobulinemia (OMIM:300755, 3/3)
- STAT2 (signal transducer and activator of transcription 2): primary immunodeficiency with post-measles-mumps-rubella vaccine viral infection (OMIM:616636, 1/2)
- MAP3K14 (mitogen-activated protein kinase kinase kinase 14): immunodeficiency 112 (OMIM:620449, 3/3)
- TOM1 (target of myb1 membrane trafficking protein): immunodeficiency 85 and autoimmunity (OMIM:619510, 2/2)
- IL2RG (interleukin 2 receptor subunit gamma): T-B+ severe combined immunodeficiency due to gamma chain deficiency (OMIM:300400)
- NFKBIA (NFKB inhibitor alpha): Hypohidrotic ectodermal dysplasia with immunodeficiency (ORPHA:98813, occasional)

Genes in whose patients this phenotype was looked for and not seen (5):
- TNFRSF13B (TNF receptor superfamily member 13B): immunodeficiency, common variable, 2 (OMIM:240500, 0/5)
- ICOS : immunodeficiency, common variable, 2 (OMIM:240500, 0/5)
- CR2 (complement C3d receptor 2): immunodeficiency, common variable, 2 (OMIM:240500, 0/5)
- TNFRSF13C : immunodeficiency, common variable, 2 (OMIM:240500, 0/5)
- CD19 : immunodeficiency, common variable, 2 (OMIM:240500, 0/5)
